Organism: Homo sapiens
Source: ChEA3 tissue library, liver
Content: genes co-expressed with the factor in samples of this tissue

Co-expressed genes (300):
MAGED4, RPL3, RP11-154D6.2, BLTP3A, ZNF284, UBTFL11, H4C2, SENP2, AC004386.4, ZNF100, DCLRE1C, ZSCAN23, RPS2P45, C19orf44, SERAC1, TRIML2, NOP58, UST, GABBR2, PCNX2, TRO, MYOG, ZNF320, ZNF280B, MYO3B,
RP11-701H24.9, SNHG33, LLNLF-187D8.1, H4C16, H4C8, SLC60A2P1, SKIC3, RNASEH2B, ZNF70, OTUD3, IL5RA, RP11-43P5.1, CDKL1, CDC42SE1, RP11-529H22.1, CEP83, SENP5, ZNF730, RP11-354K4.1, RANBP1, RP5-994D16.11, H3C6, RP11-540D14.8, RP11-358L22.2, NEK8,
PAFAH1B2, HMGN1P14, UBTFL9, PHB2, RAD52, SYT14, ZNF285, RPL17, GDAP2, CNKSR2, UBAP2, H2AC25, LRRC37A, NOP56, SNHG32, H2AC8, ZNF333, CACNA1A, DCUN1D3, BCDIN3D, EYA1, RP11-93O17.2, STAG2, SBNO1, ADRB1,
CELF5, RP5-928E24.4, TOX4, PCDHB1, RHD, ZNF268, ZNF66, ZDHHC2, ADCY9, CD3G, H2BC8, MTHFD2P1, CEP152, RPL23A, GBP1P1, DPP6, GDPGP1, AC003002.6, CPEB1, SLC26A4, RPGRIP1, CSKMT, FGF18, HTATSF1P1, H2BC6,
GRIA4, EIF4A2, RPS8, SAMD13, PPM1N, RACK1, ZNF688, CCAR1, RP11-503N18.5, PPIL6, RP11-146N23.1, FOCAD, KIAA1210, TRIM72, CYCSP35, SLC39A10, RSRC1, CDC5L, H2BC12L, RP11-820K3.2, SHOX, GPR85, RBM14-RBM4, SLU7, FBXL17,
KXD1, EIF1AXP2, CSF2RA, ELAVL3, RP11-113I24.1, NUTM2HP, ADNP, RPS3AP46, TIAL1, TAF1D, C12orf57, H4C9, GNL3, ARHGAP44, RP11-435I10.5, CTD-2554C21.1, ZBTB34, EFR3B, CTD-2062F14.2, FAM110B, GCM1, H2BC15, RP11-350G24.2, UBE4B, SCRG1,
SCAND3, XKR6, ZNF518B, H2BC7, ATP5PBP7, RBMXL3, RP11-584P21.4, H4C5, FAM110D, PPP3CA, CNR2, HSPE1P27, FSD2, BRWD3, H2BC26, CCNDBP1, TNFRSF13C, RP11-552E4.3, RP11-185O21.1, AC009506.2, GPATCH2, ZNF738, DKC1, EIF4A1, SUZ12P1,
BROX, RP11-112L18.1, PARD6B, USF1, FAF2P1, ZNF426, LMO3, SETP5, H4C1, AP004290.1, DDX43P1, MRPL37P1, DNAJB5P1, OR7E148P, RP11-451G4.2, RP11-344N17.6, KHDC1, ERHP1, RP11-308D16.1, RPL32, IREB2, DNAJB12, IGF2BP3, ZMYM2, RP11-346J10.3,
RP11-451O18.1, AC104297.1, RPS6P7, TRIM59, RP5-1106H14.1, H3C8, RP11-241J12.1, RP11-54I5.1, ASAP1, RBMX, RP5-1121H13.1, RP3-425C14.7, CRB1, NPM1P14, HINT3, RP11-708H21.1, CCNG2, SUMO2P6, H4C11, CTC1, ALG14, PIGX, FERRY3, ABCB5, ZNF527,
MAB21L1, RP3-468K18.5, GRM3, DNASE1, HOXD12, TNFSF13B, CCR4, MYO9A, MTCYBP15, DNM1P47, MAPK6P4, SLC30A7, SIX3, RNASEH1, TAFA2, TMEM107, IL1RAPL1, DCP2, FGF8, NTNG1, METTL9, H3C11, KCNA4, MSX1, DR1,
RP11-28P17.3, ZDHHC15, CYP2T3P, CTD-2033A16.2, KRTAP5-4, CCNL1, DDX39B, KB-1247B1.1, WDR74, C10orf67, DNAJB4, NABP1, GJD2, MARCKSL1P1, SLITRK4, CASP3, CTD-2319I12.10, KLHL1, RP11-612J15.3, DBX1, RPL7AP64, RP11-537I16.2, CFAP157, KDM5B, VPS35,
THEM7P, CBLIF, RPL13A, DDX52, RP5-862P8.3, ZNF638, SLC9B1, GSTCD, ZNF551, ANKRD13D, G2E3, AC091493.1, PDGFRL, ROR1, CCDC134, RAB12, RAD51C, VDAC1P6, AC080125.1, RPL7AP65, TIMM50, NHLRC4, CHST5, RP4-569D19.5, RP3-468K18.7

Transcription factor: PLAG1 (PLAG1 zinc finger)
